Organism: Homo sapiens
Source: Probes & Drugs

Targets (4):
- PDE3A (phosphodiesterase 3A): biochemical pActivity 5.65
- PDE5A (phosphodiesterase 5A): biochemical pActivity 8.7
- ADORA1 (adenosine A1 receptor): biochemical pActivity 5.64
- PDE3B (phosphodiesterase 3B): biochemical pActivity 5.65

Compound: PD129298
